microRNA set: Antigen processing and presentation
Species: Homo sapiens
Database: miEAA, KEGG mature

microRNAs (1009):
hsa-miR-203a-3p, hsa-miR-4295, hsa-miR-5194, hsa-miR-6715b-5p, hsa-miR-944, hsa-miR-27b-3p, hsa-miR-4652-5p, hsa-miR-340-5p, hsa-miR-149-3p, hsa-miR-6827-5p, hsa-miR-25-3p, hsa-miR-519e-5p, hsa-miR-1291, hsa-miR-4679, hsa-miR-125a-5p, hsa-miR-5697, hsa-miR-4283, hsa-miR-6875-3p, hsa-miR-6826-3p, hsa-miR-3617-5p, hsa-miR-7-5p, hsa-miR-1290, hsa-miR-4510, hsa-miR-6829-5p, hsa-miR-4534,
hsa-miR-149-5p, hsa-miR-6756-3p, hsa-miR-4713-3p, hsa-miR-548ae-5p, hsa-miR-5584-5p, hsa-miR-4666a-3p, hsa-miR-766-5p, hsa-miR-1260b, hsa-miR-1207-5p, hsa-miR-6895-3p, hsa-miR-7114-3p, hsa-miR-140-3p, hsa-miR-532-5p, hsa-miR-1292-5p, hsa-miR-6716-5p, hsa-miR-561-3p, hsa-miR-6868-3p, hsa-miR-330-5p, hsa-miR-936, hsa-miR-3064-3p, hsa-miR-3620-3p, hsa-miR-4311, hsa-miR-6846-3p, hsa-miR-526b-5p, hsa-miR-7854-3p,
hsa-miR-7156-5p, hsa-miR-600, hsa-miR-7111-5p, hsa-miR-6824-3p, hsa-miR-219b-5p, hsa-miR-6809-3p, hsa-miR-520h, hsa-miR-216a-3p, hsa-miR-190a-3p, hsa-miR-548ac, hsa-miR-4778-3p, hsa-miR-362-3p, hsa-miR-6792-3p, hsa-miR-6779-5p, hsa-miR-548ay-5p, hsa-miR-365b-3p, hsa-miR-3662, hsa-miR-548aj-5p, hsa-miR-6797-5p, hsa-miR-942-5p, hsa-miR-6859-5p, hsa-miR-4786-3p, hsa-miR-17-3p, hsa-miR-3162-3p, hsa-miR-181b-5p,
hsa-miR-1224-3p, hsa-miR-548ap-5p, hsa-miR-6764-3p, hsa-miR-4300, hsa-miR-887-5p, hsa-miR-339-5p, hsa-miR-320a-3p, hsa-miR-500b-5p, hsa-miR-7843-3p, hsa-miR-1908-5p, hsa-miR-3678-3p, hsa-miR-7160-5p, hsa-miR-664a-5p, hsa-miR-185-5p, hsa-miR-3160-3p, hsa-miR-4327, hsa-miR-181d-5p, hsa-miR-3152-5p, hsa-miR-6807-5p, hsa-miR-92a-2-5p, hsa-miR-4729, hsa-miR-593-3p, hsa-miR-4498, hsa-miR-3133, hsa-miR-32-3p,
hsa-miR-503-5p, hsa-miR-4804-3p, hsa-miR-3667-3p, hsa-miR-6806-3p, hsa-miR-1233-5p, hsa-miR-92b-3p, hsa-miR-4524a-3p, hsa-miR-93-5p, hsa-miR-10b-5p, hsa-miR-875-3p, hsa-miR-6731-5p, hsa-miR-5685, hsa-miR-411-3p, hsa-miR-141-5p, hsa-miR-513a-3p, hsa-miR-493-3p, hsa-miR-142-3p, hsa-miR-619-5p, hsa-miR-3135b, hsa-miR-4511, hsa-miR-5197-3p, hsa-miR-497-5p, hsa-miR-548x-3p, hsa-miR-8060, hsa-miR-3179,
hsa-miR-629-5p, hsa-miR-96-3p, hsa-miR-374a-3p, hsa-miR-143-5p, hsa-miR-296-3p, hsa-miR-4257, hsa-miR-6742-5p, hsa-miR-3672, hsa-miR-6849-3p, hsa-miR-199a-5p, hsa-miR-589-5p, hsa-miR-6836-5p, hsa-miR-559, hsa-miR-1226-5p, hsa-miR-6837-5p, hsa-miR-941, hsa-miR-4685-5p, hsa-miR-4524a-5p, hsa-miR-324-3p, hsa-miR-3916, hsa-miR-331-3p, hsa-miR-6873-5p, hsa-miR-3915, hsa-miR-450b-3p, hsa-miR-4731-3p,
hsa-miR-130b-3p, hsa-miR-1238-5p, hsa-miR-6876-3p, hsa-miR-513b-3p, hsa-miR-6511a-5p, hsa-miR-665, hsa-miR-1252-5p, hsa-miR-3125, hsa-miR-371a-5p, hsa-miR-6834-5p, hsa-miR-548ar-3p, hsa-miR-1468-3p, hsa-miR-4723-5p, hsa-miR-4716-3p, hsa-miR-146a-3p, hsa-miR-2467-3p, hsa-miR-1178-3p, hsa-miR-539-5p, hsa-miR-568, hsa-miR-548aq-3p, hsa-miR-4635, hsa-miR-153-5p, hsa-miR-2115-3p, hsa-miR-18a-3p, hsa-miR-502-3p,
hsa-miR-19a-3p, hsa-miR-421, hsa-miR-6507-3p, hsa-miR-136-3p, hsa-miR-520e-3p, hsa-miR-186-5p, hsa-miR-1247-3p, hsa-miR-5094, hsa-miR-548au-3p, hsa-miR-6766-5p, hsa-miR-5584-3p, hsa-miR-4648, hsa-miR-34c-3p, hsa-miR-509-3p, hsa-miR-34b-5p, hsa-miR-519d-5p, hsa-miR-1245b-3p, hsa-miR-4703-3p, hsa-miR-526b-3p, hsa-miR-6804-5p, hsa-miR-6818-3p, hsa-miR-518c-5p, hsa-miR-186-3p, hsa-miR-6726-5p, hsa-miR-7110-5p,
hsa-miR-6749-3p, hsa-miR-4716-5p, hsa-miR-6722-3p, hsa-miR-222-3p, hsa-miR-627-5p, hsa-miR-4773, hsa-miR-3148, hsa-miR-548ae-3p, hsa-miR-4723-3p, hsa-miR-516a-5p, hsa-miR-103a-3p, hsa-miR-1248, hsa-miR-148a-3p, hsa-miR-6832-5p, hsa-miR-6756-5p, hsa-miR-4789-3p, hsa-miR-5579-5p, hsa-miR-1298-5p, hsa-miR-214-5p, hsa-miR-4451, hsa-miR-146a-5p, hsa-miR-548h-3p, hsa-miR-623, hsa-miR-5190, hsa-miR-3116,
hsa-miR-6128, hsa-miR-4276, hsa-miR-515-5p, hsa-miR-151a-5p, hsa-miR-372-3p, hsa-miR-548bb-3p, hsa-miR-4530, hsa-miR-302b-3p, hsa-miR-6133, hsa-miR-3620-5p, hsa-miR-615-3p, hsa-miR-33b-5p, hsa-miR-6742-3p, hsa-miR-513c-3p, hsa-miR-1266-5p, hsa-miR-548am-5p, hsa-miR-1183, hsa-miR-9-5p, hsa-miR-491-3p, hsa-miR-6129, hsa-miR-200c-5p, hsa-miR-3529-5p, hsa-miR-452-5p, hsa-miR-125b-5p, hsa-miR-155-5p,
hsa-miR-6783-5p, hsa-miR-31-5p, hsa-miR-4430, hsa-miR-3928-3p, hsa-miR-548az-3p, hsa-miR-3666, hsa-miR-548x-5p, hsa-miR-4665-5p, hsa-miR-1343-3p, hsa-miR-379-5p, hsa-miR-642a-5p, hsa-miR-383-3p, hsa-miR-5093, hsa-miR-939-3p, hsa-miR-4434, hsa-miR-4524b-5p, hsa-miR-579-3p, hsa-miR-4291, hsa-miR-5089-3p, hsa-miR-3622a-3p, hsa-miR-23a-3p, hsa-miR-4309, hsa-miR-4436b-5p, hsa-miR-1321, hsa-miR-504-3p,
hsa-miR-1237-5p, hsa-miR-3202, hsa-miR-4266, hsa-miR-5588-3p, hsa-miR-185-3p, hsa-miR-6891-5p, hsa-miR-4768-5p, hsa-miR-6833-3p, hsa-miR-96-5p, hsa-miR-433-3p, hsa-miR-365a-3p, hsa-miR-1225-3p, hsa-miR-4493, hsa-miR-6845-3p, hsa-miR-27a-3p, hsa-miR-99b-3p, hsa-miR-143-3p, hsa-miR-6770-5p, hsa-miR-5582-5p, hsa-miR-548ad-5p, hsa-miR-374c-5p, hsa-miR-4292, hsa-miR-1909-3p, hsa-miR-4273, hsa-miR-152-5p,
hsa-miR-16-5p, hsa-miR-3609, hsa-miR-3156-5p, hsa-miR-582-5p, hsa-miR-1244, hsa-miR-4743-5p, hsa-miR-5581-3p, hsa-miR-7162-3p, hsa-miR-6889-5p, hsa-miR-3121-3p, hsa-miR-877-3p, hsa-miR-6760-5p, hsa-miR-552-3p, hsa-miR-4468, hsa-miR-3622b-3p, hsa-miR-6883-5p, hsa-miR-4428, hsa-miR-5688, hsa-miR-338-3p, hsa-miR-4673, hsa-miR-504-5p, hsa-miR-6773-3p, hsa-miR-1252-3p, hsa-miR-1224-5p, hsa-miR-8069,
hsa-miR-2117, hsa-miR-3671, hsa-miR-329-3p, hsa-miR-3191-3p, hsa-miR-3190-3p, hsa-miR-548g-5p, hsa-miR-2113, hsa-miR-5694, hsa-miR-6733-3p, hsa-miR-26b-5p, hsa-miR-6734-3p, hsa-miR-5192, hsa-miR-6838-5p, hsa-miR-31-3p, hsa-miR-199a-3p, hsa-miR-597-5p, hsa-miR-4656, hsa-miR-4489, hsa-miR-4507, hsa-miR-593-5p, hsa-miR-6838-3p, hsa-miR-1297, hsa-miR-4760-3p, hsa-miR-152-3p, hsa-miR-627-3p,
hsa-miR-6516-5p, hsa-miR-423-5p, hsa-miR-5698, hsa-miR-6870-5p, hsa-miR-4770, hsa-miR-6792-5p, hsa-miR-32-5p, hsa-miR-532-3p, hsa-miR-6074, hsa-miR-137-3p, hsa-miR-548as-5p, hsa-miR-6788-3p, hsa-miR-4782-5p, hsa-miR-544b, hsa-miR-1292-3p, hsa-miR-570-3p, hsa-miR-4269, hsa-miR-6509-3p, hsa-miR-30c-5p, hsa-miR-6810-5p, hsa-miR-15b-5p, hsa-miR-548aq-5p, hsa-miR-940, hsa-miR-18a-5p, hsa-miR-4802-3p,
hsa-miR-4670-3p, hsa-miR-5590-5p, hsa-miR-4495, hsa-miR-4302, hsa-miR-4525, hsa-miR-539-3p, hsa-miR-223-5p, hsa-miR-1277-5p, hsa-miR-106a-3p, hsa-miR-4644, hsa-miR-6514-3p, hsa-miR-6090, hsa-miR-125a-3p, hsa-miR-6864-3p, hsa-miR-6510-5p, hsa-miR-214-3p, hsa-miR-6088, hsa-miR-195-3p, hsa-miR-502-5p, hsa-miR-33a-5p, hsa-miR-548k, hsa-miR-3689b-3p, hsa-miR-22-3p, hsa-miR-7161-3p, hsa-miR-3612,
hsa-miR-8081, hsa-miR-130a-3p, hsa-miR-302b-5p, hsa-miR-1271-5p, hsa-miR-3134, hsa-let-7b-3p, hsa-miR-6768-5p, hsa-miR-28-3p, hsa-miR-583, hsa-miR-1-3p, hsa-miR-520d-3p, hsa-miR-4756-5p, hsa-miR-497-3p, hsa-miR-369-3p, hsa-miR-4517, hsa-miR-3675-5p, hsa-miR-195-5p, hsa-miR-1306-3p, hsa-miR-3658, hsa-miR-98-3p, hsa-miR-92a-3p, hsa-miR-6825-5p, hsa-miR-548b-5p, hsa-miR-4323, hsa-miR-380-3p,
hsa-miR-4794, hsa-miR-95-3p, hsa-miR-552-5p, hsa-miR-616-3p, hsa-miR-503-3p, hsa-miR-8054, hsa-miR-187-5p, hsa-miR-297, hsa-miR-641, hsa-miR-4760-5p, hsa-miR-580-3p, hsa-miR-4286, hsa-miR-597-3p, hsa-miR-3127-3p, hsa-miR-4775, hsa-miR-5696, hsa-miR-5706, hsa-miR-1238-3p, hsa-miR-6754-5p, hsa-miR-3145-5p, hsa-miR-466, hsa-miR-367-3p, hsa-miR-409-3p, hsa-miR-655-5p, hsa-miR-625-5p,
hsa-miR-4724-5p, hsa-miR-4650-3p, hsa-miR-4709-5p, hsa-miR-8082, hsa-miR-4739, hsa-miR-5011-5p, hsa-miR-30e-5p, hsa-miR-100-5p, hsa-miR-6784-5p, hsa-miR-548f-3p, hsa-miR-1294, hsa-miR-4728-5p, hsa-miR-5582-3p, hsa-miR-224-5p, hsa-miR-219a-2-3p, hsa-miR-6516-3p, hsa-miR-6738-5p, hsa-miR-548am-3p, hsa-miR-6851-3p, hsa-miR-6788-5p, hsa-miR-634, hsa-miR-187-3p, hsa-miR-4633-5p, hsa-miR-219a-1-3p, hsa-miR-3652,
hsa-miR-512-3p, hsa-miR-4755-5p, hsa-miR-1306-5p, hsa-miR-1185-1-3p, hsa-miR-876-5p, hsa-miR-5589-3p, hsa-miR-4710, hsa-miR-4749-5p, hsa-miR-5003-5p, hsa-miR-491-5p, hsa-miR-664b-3p, hsa-miR-1283, hsa-miR-6791-5p, hsa-let-7e-5p, hsa-miR-4514, hsa-miR-4424, hsa-miR-448, hsa-miR-193b-3p, hsa-miR-520b-3p, hsa-miR-4482-5p, hsa-miR-301a-3p, hsa-miR-6798-3p, hsa-miR-34a-5p, hsa-miR-548a-5p, hsa-miR-194-3p,
hsa-miR-548p, hsa-miR-501-3p, hsa-miR-6735-3p, hsa-miR-346, hsa-miR-302d-3p, hsa-miR-4262, hsa-miR-548ak, hsa-miR-22-5p, hsa-miR-4692, hsa-miR-324-5p, hsa-miR-3156-3p, hsa-miR-197-3p, hsa-miR-6743-5p, hsa-miR-7110-3p, hsa-miR-3185, hsa-miR-6775-3p, hsa-miR-211-5p, hsa-miR-4779, hsa-miR-148a-5p, hsa-miR-1273h-3p, hsa-miR-4307, hsa-miR-877-5p, hsa-miR-769-5p, hsa-let-7f-1-3p, hsa-miR-802,
hsa-miR-10a-5p, hsa-miR-3163, hsa-miR-300, hsa-miR-4499, hsa-miR-767-5p, hsa-miR-9500, hsa-miR-5690, hsa-miR-3167, hsa-miR-6852-5p, hsa-miR-607, hsa-miR-571, hsa-miR-6511b-5p, hsa-miR-6750-5p, hsa-miR-5010-3p, hsa-miR-524-5p, hsa-miR-484, hsa-miR-2278, hsa-miR-373-3p, hsa-miR-196a-5p, hsa-miR-301b-3p, hsa-miR-4693-3p, hsa-miR-1827, hsa-miR-548ab, hsa-miR-6815-5p, hsa-miR-4310,
hsa-miR-128-3p, hsa-miR-3184-5p, hsa-miR-6865-5p, hsa-miR-375-3p, hsa-miR-323a-3p, hsa-miR-4690-3p, hsa-miR-7853-5p, hsa-miR-6811-3p, hsa-miR-548av-5p, hsa-let-7d-5p, hsa-miR-4699-3p, hsa-miR-204-5p, hsa-miR-646, hsa-miR-326, hsa-miR-3175, hsa-miR-578, hsa-miR-222-5p, hsa-miR-6126, hsa-miR-16-2-3p, hsa-miR-5589-5p, hsa-miR-548c-3p, hsa-miR-6798-5p, hsa-miR-216b-3p, hsa-miR-20b-5p, hsa-miR-6778-5p,
hsa-miR-30c-1-3p, hsa-miR-342-3p, hsa-miR-151a-3p, hsa-miR-6785-5p, hsa-miR-452-3p, hsa-miR-212-3p, hsa-miR-361-3p, hsa-miR-1343-5p, hsa-miR-6506-5p, hsa-miR-423-3p, hsa-miR-6734-5p, hsa-miR-30d-5p, hsa-miR-4301, hsa-miR-4740-3p, hsa-let-7b-5p, hsa-miR-6873-3p, hsa-miR-6835-3p, hsa-miR-424-5p, hsa-miR-6777-3p, hsa-miR-3191-5p, hsa-miR-5591-5p, hsa-miR-370-3p, hsa-miR-4668-5p, hsa-miR-6784-3p, hsa-miR-3681-3p,
hsa-miR-548w, hsa-miR-5047, hsa-miR-4433a-3p, hsa-miR-2116-3p, hsa-miR-6753-5p, hsa-miR-302d-5p, hsa-miR-587, hsa-miR-548aj-3p, hsa-miR-3198, hsa-miR-101-3p, hsa-miR-142-5p, hsa-miR-4643, hsa-miR-6865-3p, hsa-miR-6512-3p, hsa-miR-205-5p, hsa-miR-6130, hsa-miR-1322, hsa-miR-6732-5p, hsa-miR-1910-5p, hsa-miR-637, hsa-miR-1323, hsa-miR-548a-3p, hsa-miR-4306, hsa-miR-6752-5p, hsa-miR-4329,
hsa-miR-650, hsa-miR-3943, hsa-miR-4756-3p, hsa-miR-4326, hsa-miR-5692a, hsa-miR-370-5p, hsa-miR-378a-5p, hsa-miR-5583-3p, hsa-miR-625-3p, hsa-miR-505-5p, hsa-miR-4488, hsa-miR-6509-5p, hsa-miR-4441, hsa-miR-335-5p, hsa-miR-4753-3p, hsa-miR-608, hsa-miR-199b-3p, hsa-miR-1260a, hsa-miR-4675, hsa-miR-516b-5p, hsa-miR-651-5p, hsa-miR-29b-3p, hsa-miR-548c-5p, hsa-miR-548o-5p, hsa-miR-301a-5p,
hsa-miR-573, hsa-miR-19b-3p, hsa-miR-3921, hsa-miR-412-3p, hsa-miR-548d-5p, hsa-miR-384, hsa-miR-3129-5p, hsa-miR-30b-3p, hsa-miR-760, hsa-miR-6079, hsa-miR-215-5p, hsa-miR-4768-3p, hsa-miR-1299, hsa-miR-4735-5p, hsa-miR-7856-5p, hsa-miR-6780a-5p, hsa-miR-656-3p, hsa-miR-129-1-3p, hsa-miR-30a-3p, hsa-miR-3714, hsa-miR-8075, hsa-miR-4298, hsa-miR-3928-5p, hsa-miR-3978, hsa-miR-519b-3p,
hsa-miR-545-3p, hsa-miR-7154-3p, hsa-miR-548as-3p, hsa-miR-148b-3p, hsa-miR-139-5p, hsa-miR-4796-3p, hsa-miR-519a-3p, hsa-miR-363-3p, hsa-miR-6848-5p, hsa-miR-4263, hsa-miR-301b-5p, hsa-miR-2053, hsa-miR-2355-5p, hsa-miR-548d-3p, hsa-miR-4731-5p, hsa-miR-8066, hsa-miR-3973, hsa-miR-6755-3p, hsa-miR-6893-3p, hsa-miR-4688, hsa-miR-548l, hsa-miR-1206, hsa-miR-4270, hsa-miR-196b-5p, hsa-miR-1914-3p,
hsa-miR-505-3p, hsa-miR-1243, hsa-miR-3183, hsa-miR-4252, hsa-miR-449a, hsa-miR-361-5p, hsa-miR-7151-3p, hsa-miR-30a-5p, hsa-miR-302c-5p, hsa-miR-4516, hsa-miR-520g-3p, hsa-miR-3664-3p, hsa-miR-6822-5p, hsa-miR-548ah-3p, hsa-miR-302a-5p, hsa-miR-664a-3p, hsa-miR-500b-3p, hsa-miR-6854-5p, hsa-miR-1261, hsa-miR-520c-3p, hsa-miR-6800-3p, hsa-miR-668-3p, hsa-miR-4645-5p, hsa-miR-1304-5p, hsa-miR-6787-5p,
hsa-miR-1185-2-3p, hsa-miR-200a-3p, hsa-miR-132-3p, hsa-miR-374b-5p, hsa-miR-652-3p, hsa-miR-499b-5p, hsa-miR-6876-5p, hsa-miR-584-5p, hsa-miR-182-5p, hsa-miR-4697-5p, hsa-miR-4763-3p, hsa-miR-548ar-5p, hsa-miR-3174, hsa-miR-4518, hsa-miR-411-5p, hsa-miR-24-3p, hsa-miR-4251, hsa-miR-888-5p, hsa-miR-99a-3p, hsa-miR-7-1-3p, hsa-miR-6777-5p, hsa-miR-485-5p, hsa-miR-17-5p, hsa-miR-129-5p, hsa-miR-7106-5p,
hsa-miR-8085, hsa-let-7f-2-3p, hsa-miR-30e-3p, hsa-miR-3940-5p, hsa-miR-454-3p, hsa-miR-6847-5p, hsa-miR-378a-3p, hsa-miR-5787, hsa-miR-4651, hsa-miR-139-3p, hsa-miR-3924, hsa-miR-762, hsa-miR-200b-3p, hsa-miR-30d-3p, hsa-miR-4505, hsa-miR-4789-5p, hsa-miR-3117-5p, hsa-miR-6878-5p, hsa-miR-136-5p, hsa-miR-4801, hsa-miR-4697-3p, hsa-miR-124-5p, hsa-miR-3144-5p, hsa-miR-8061, hsa-miR-1276,
hsa-miR-3130-5p, hsa-miR-4447, hsa-miR-7977, hsa-miR-6124, hsa-miR-30c-2-3p, hsa-miR-1910-3p, hsa-miR-3141, hsa-miR-122-5p, hsa-miR-6765-3p, hsa-miR-889-3p, hsa-miR-3619-5p, hsa-miR-935, hsa-miR-362-5p, hsa-miR-548i, hsa-miR-3613-3p, hsa-miR-1275, hsa-miR-6846-5p, hsa-miR-508-5p, hsa-miR-4463, hsa-miR-6810-3p, hsa-miR-6861-5p, hsa-miR-5010-5p, hsa-miR-425-5p, hsa-miR-495-3p, hsa-miR-654-5p,
hsa-miR-33a-3p, hsa-miR-6783-3p, hsa-miR-6879-3p, hsa-miR-4531, hsa-miR-6771-3p, hsa-miR-6077, hsa-miR-26b-3p, hsa-miR-494-3p, hsa-miR-485-3p, hsa-miR-4732-5p, hsa-miR-628-5p, hsa-miR-576-5p, hsa-miR-548j-3p, hsa-miR-3151-5p, hsa-miR-302e, hsa-miR-4533, hsa-miR-5197-5p, hsa-miR-150-5p, hsa-miR-1914-5p, hsa-miR-221-3p, hsa-miR-3149, hsa-miR-6720-5p, hsa-miR-181a-5p, hsa-miR-590-3p, hsa-miR-4786-5p,
hsa-miR-4741, hsa-miR-431-5p, hsa-miR-5700, hsa-miR-4537, hsa-miR-6796-3p, hsa-miR-1587, hsa-miR-3929, hsa-miR-4282, hsa-miR-216a-5p, hsa-miR-188-3p, hsa-miR-1273h-5p, hsa-miR-548au-5p, hsa-miR-761, hsa-miR-7-2-3p, hsa-miR-130b-5p, hsa-miR-4438, hsa-miR-744-5p, hsa-miR-34c-5p, hsa-miR-4641, hsa-miR-550a-3p, hsa-miR-548h-5p, hsa-miR-5590-3p, hsa-miR-5586-5p, hsa-miR-6862-3p, hsa-miR-1180-5p,
hsa-miR-4272, hsa-miR-541-3p, hsa-miR-376a-5p, hsa-miR-937-5p, hsa-miR-302c-3p, hsa-miR-8485, hsa-miR-519d-3p, hsa-miR-3121-5p, hsa-miR-6716-3p, hsa-miR-141-3p, hsa-miR-338-5p, hsa-miR-7704, hsa-miR-3689a-3p, hsa-miR-449b-5p, hsa-miR-381-3p, hsa-miR-4689, hsa-miR-769-3p, hsa-miR-1250-3p, hsa-miR-3646, hsa-miR-6761-5p, hsa-miR-4297, hsa-miR-548e-3p, hsa-miR-5680, hsa-miR-192-5p, hsa-miR-501-5p,
hsa-miR-4742-5p, hsa-miR-302a-3p, hsa-miR-595, hsa-miR-4496, hsa-miR-6857-5p, hsa-miR-3674, hsa-miR-3616-5p, hsa-miR-6801-3p, hsa-miR-5681a, hsa-miR-6721-5p, hsa-miR-6894-5p, hsa-miR-548ao-5p, hsa-miR-4691-5p, hsa-miR-7156-3p, hsa-miR-6842-5p, hsa-miR-7157-5p, hsa-miR-548e-5p, hsa-miR-4502, hsa-miR-6511a-3p, hsa-miR-6840-3p, hsa-miR-6794-5p, hsa-miR-8088, hsa-miR-605-3p, hsa-miR-335-3p, hsa-miR-4255,
hsa-miR-4706, hsa-miR-455-3p, hsa-miR-4465, hsa-miR-663a, hsa-miR-34b-3p, hsa-miR-6811-5p, hsa-miR-4653-5p, hsa-miR-425-3p, hsa-miR-520d-5p, hsa-miR-10b-3p, hsa-miR-4695-5p, hsa-miR-15a-5p, hsa-miR-6817-3p, hsa-let-7a-3p, hsa-miR-4478, hsa-miR-450a-2-3p, hsa-miR-5581-5p, hsa-let-7c-5p, hsa-miR-181c-5p, hsa-miR-939-5p, hsa-miR-5703, hsa-miR-7847-3p, hsa-miR-567, hsa-miR-6132, hsa-miR-1226-3p,
hsa-miR-4684-5p, hsa-miR-6858-5p, hsa-miR-548ax, hsa-miR-5001-5p, hsa-miR-1301-3p, hsa-miR-645, hsa-miR-5006-3p, hsa-miR-626, hsa-miR-542-5p, hsa-miR-4492, hsa-miR-183-5p, hsa-miR-7113-5p, hsa-miR-548aw, hsa-miR-496, hsa-miR-765, hsa-miR-548j-5p, hsa-miR-146b-5p, hsa-miR-4472, hsa-miR-6750-3p, hsa-miR-548z, hsa-miR-129-2-3p, hsa-miR-5692c, hsa-miR-93-3p, hsa-miR-6127, hsa-miR-6769b-3p,
hsa-miR-548ah-5p, hsa-miR-6511b-3p, hsa-miR-3692-3p, hsa-miR-638, hsa-miR-548y, hsa-miR-124-3p, hsa-miR-26a-5p, hsa-miR-3689c, hsa-miR-920, hsa-miR-6796-5p, hsa-miR-1296-5p, hsa-miR-379-3p, hsa-miR-548bb-5p, hsa-miR-4677-3p, hsa-miR-655-3p, hsa-miR-4470, hsa-miR-6839-3p, hsa-miR-6856-5p, hsa-miR-6832-3p, hsa-miR-596, hsa-miR-6758-5p, hsa-miR-4476, hsa-miR-486-3p, hsa-miR-106a-5p, hsa-miR-6884-5p,
hsa-miR-21-5p, hsa-miR-4682, hsa-miR-20a-5p, hsa-miR-4774-3p, hsa-miR-500a-5p, hsa-miR-5089-5p, hsa-miR-1278, hsa-miR-6859-3p, hsa-miR-548f-5p, hsa-miR-7844-5p, hsa-miR-328-3p, hsa-miR-1302, hsa-miR-106b-5p, hsa-miR-105-5p, hsa-miR-519c-3p, hsa-miR-6086, hsa-miR-2110, hsa-miR-6499-3p, hsa-miR-374a-5p, hsa-miR-3606-3p, hsa-miR-1253, hsa-miR-6073, hsa-miR-495-5p, hsa-miR-5692b, hsa-miR-4713-5p,
hsa-miR-1246, hsa-miR-520a-3p, hsa-miR-4660, hsa-miR-377-5p, hsa-miR-8089, hsa-miR-6782-5p, hsa-miR-1249-5p, hsa-miR-6504-3p, hsa-miR-218-5p
